Organism: Saccharomyces cerevisiae S288C
Source: Saccharomyces Genome Database phenotype annotations

Genes whose perturbation gives this phenotype (1):
- YHC3 (amino acid transporter YHC3): null, classical genetics, YPD PMID:9618513; null, classical genetics, solid YPG medium PMID:9618513

Phenotype: resistance to chemicals: increased ((R,R)-2-amino-1-(4-nitrophenyl)propane-1,3-diol)
Parent terms: is a resistance to chemicals: increased
